GO term: negative regulation of calcium ion transmembrane transport via high voltage-gated calcium channel
Species: Macaca mulatta
Database: Gene Ontology annotations
Description: Any process that stops, prevents or reduces the frequency, rate or extent of calcium ion transmembrane transport via high voltage-gated calcium channel.
Identifier: GO:1904878
Synonyms: down regulation of generation of L-type calcium current; down-regulation of generation of L-type calcium current; downregulation of generation of L-type calcium current
Parent terms: is a regulation of calcium ion transmembrane transport via high voltage-gated calcium channel; is a negative regulation of calcium ion transmembrane transport
Regulates: negatively regulates calcium ion transmembrane transport via high voltage-gated calcium channel
Aspect: biological process
Evidence codes: IEA electronic annotation

Genes annotated directly (1):
- SESTD1 (SEC14 and spectrin domain containing 1): involved in, IEA
